postsynaptic cytosol
Drosophila melanogaster, Gene Ontology annotations

The region of the cytosol consisting of all cytosol that is part of the postsynapse.

Identifier: GO:0099524
Parent terms: is a cytosol; part of postsynapse
Aspect: cellular component
Evidence codes: IDA direct assay; IGI genetic interaction

Genes annotated directly (4):
- Cbp80 (cap binding protein 80): located in, IDA PMID:35260552
- Pef (Peflin): is active in, IGI with inc, Cul3 PMID:31278365
- inc (insomniac): is active in, IDA PMID:31278365
- Cul3 (Cullin 3): is active in, IDA PMID:31278365
